# WAY-327109

Organism: Homo sapiens
Source: Probes & Drugs

Targets (9):
- AMPC: biochemical pActivity 4.15
- CYP2C19 (cytochrome P450 family 2 subfamily C member 19): biochemical pActivity 5.65
- CYP2C9 (cytochrome P450 family 2 subfamily C member 9): biochemical pActivity 5.65
- CYP2D6 (cytochrome P450 family 2 subfamily D member 6 (gene/pseudogene)): biochemical pActivity 4.5
- HPGD (15-hydroxyprostaglandin dehydrogenase): biochemical pActivity 4.45
- KDM4E (lysine demethylase 4E): biochemical pActivity 4.45
- MAPT (microtubule associated protein tau): biochemical pActivity 4.85
- NPSR1 (neuropeptide S receptor 1): biochemical pActivity 4.9
- RORC (RAR related orphan receptor C): biochemical pActivity 5.7
